adult subesophageal Leucokinin neuron
Drosophila melanogaster, Alliance of Genome Resources curated wild-type expression

Adult neuron that expresses Leucokinin whose cell body is located in the ventromedial subesophageal zone (de Haro et al., 2010). In the brain, it arborizes bilaterally in the gnathal ganglion and tritocerebrum (de Haro et al., 2010). It follows the cervical connective to innervate the thoracic neuromeres (de Haro et al., 2010). It also exits the central nervous system to follow the maxillary and labro-frontal nerves (de Haro et al., 2010). There are two of these neurons per organism (Cavey et al., 2016).

Identifier: FBbt:00110056
Synonyms: adult leucokinin SELK neuron of the subesophageal ganglion; adult Leucokinin SELK neuron of the subesophageal zone; adult SELK neuron
Parent terms: is a descending neuron of the gnathal ganglion; is a adult efferent neuron; is a adult neurosecretory cell of subesophageal zone; is a adult Leucokinin neuron of the central nervous system; part of adult central nervous system

Genes expressed here (1):
- Lk (Leucokinin): (adult stage, in situ reporter) PMID:29043393; (adult stage, in situ reporter) PMID:30457986; 2 more
